Compound: clebopride
Species: Homo sapiens
Database: DrugCentral

Targets (5):
- DRD4 (dopamine receptor D4): pKi 8.49; gpcr
- KCNH2 (potassium voltage-gated channel subfamily H member 2): pIC50 6.22; ion channel
- DRD3 (dopamine receptor D3): pKi 7.98; gpcr
- DRD2 (dopamine receptor D2): pKi 7.92; gpcr
- ACHE (acetylcholinesterase (Yt blood group)): pIC50 6.05; enzyme
